Organism: Xenopus tropicalis
Source: Alliance of Genome Resources disease annotations
Evidence codes: IEA electronic annotation

Associated genes (2):
- uchl1 (ubiquitin C-terminal hydrolase L1): implicated via orthology, IEA based on UCHL1 (Hsa)
- mtus1 (microtubule associated scaffold protein 1): marker via orthology, IEA based on MTUS1 (Hsa)

Disease: salivary gland adenoid cystic carcinoma
A salivary gland carcinoma that is characterized by a distinctive pattern in which abnormal nests or cords of epithelial cells surround and/or infiltrate ducts or glandular structures within the affected organ. These structures are typically filled with a mucous-like material or contain abnormal fibrous membranes.
Identifier: DOID:4866
Synonyms: adenoid cystic cancer
Parent terms: is a salivary gland carcinoma; is a adenoid cystic carcinoma
